Organism: Homo sapiens
Source: Enrichr library COMPARTMENTS Curated 2025
Set type: proteins located in a subcellular compartment
Resource: https://compartments.jensenlab.org/Search

Genes (115):
CHD4, POT1, H4C15, MRE11, SP100, POLR1B, TFIP11, SLF1, TINF2, SMC5, LIG4, ZBTB48, ERCC4, PURA, MCM4, PRKDC, CBX1, RNF8, APEX1, EZH1, H3-4, NSMCE1, ACD, PIF1, MACROH2A1,
SLX4, UPF1, H2BW1, MAJIN, EID3, DNA2, NHP2, ATRX, SLC25A2, CBX3, ZSCAN4, SMC6, DCLRE1B, GATAD2B, TERF1, NSMCE2, TERF2, RBBP7, TERB1, DDB1, MCM7, ORC5, ZBTB10, MTA2, ORC3,
NABP2, H2AC1, DHX36, TEP1, MEN1, CDC73, H3-3B, KASH5, RECQL4, XRCC5, TEN1, FEN1, HAT1, PINX1, HDAC2, ERCC1, MSH2, GAR1, NSMCE3, PTGES3, PARP1, POLR1A, SLF2, RAD50, WRN,
RPA4, ZNF827, LRIF1, CDK1, TERB2, TNKS, LRWD1, STN1, RTEL1, EZH2, TERF2IP, KDM1A, MACROH2A2, BRCA2, PML, MCM6, ARTN, CBX5, MCM5, RAD51, MCM3, ORC4, XRCC3, H2BC3, HMBOX1,
H2BC1, TERT, SLC25A15, NSMCE4A, NABP1, SIRT6, NAT10, CTC1, XRCC6, RAD51D, HNRNPA2B1, RBBP4, SSB, PCNA, TNKS2

Gene list: CHROMOSOME, TELOMERIC REGION
